Organism: Candidozyma auris
Source: Gene Ontology annotations
Aspect: molecular function
Evidence codes: IEA electronic annotation

Genes annotated directly (2):
- B9J08_000920: enables, IEA
- CJI97_000938: enables, IEA

GO term: 3-beta-hydroxy-Delta5-steroid dehydrogenase (NAD+) activity
Catalysis of the reaction: a 3-beta-hydroxy-Delta(5)-steroid + NAD+ = a 3-oxo-Delta(5)-steroid + NADH + H+. Also acts on on 3-beta-hydroxypregn-5-en-20-one to form progesterone.
Identifier: GO:0003854
Synonyms: 3-beta-hydroxy-D5-steroid dehydrogenase activity
Parent terms: is a steroid dehydrogenase activity, acting on the CH-OH group of donors, NAD or NADP as acceptor
